Organism: Homo sapiens
Source: Gene Ontology annotations
Aspect: molecular function
Evidence codes: IBA biological aspect of ancestor; IEA electronic annotation

Genes annotated directly (4):
- UCN3 (urocortin 3): enables, IEA
- UCN (urocortin): enables, IBA; IEA
- UCN2 (urocortin 2): enables, IEA
- CRH (corticotropin releasing hormone): enables, IBA

GO term: corticotropin-releasing hormone receptor 2 binding
Binding to a corticotropin-releasing hormone receptor type 2 (CRHR2). The CRHR2 has several splice variants that are located in sub-cortical areas of the brain and in the periphery.
Identifier: GO:0051431
Synonyms: CRHR2 binding; type 2 corticotropin releasing factor receptor binding; type 2 corticotropin-releasing factor receptor binding
Parent terms: is a corticotropin-releasing hormone receptor binding
